# Bacterial sepsis

Organism: Homo sapiens
Source: Human Phenotype Ontology gene annotations

Sepsis caused by bacterial infection, characterized by a dysregulated host response to a bacterial pathogen with systemic inflammation, organ dysfunction, and potential progression to septic shock.

Genes with this phenotype in their diseases (1):
- AK2 (adenylate kinase 2): reticular dysgenesis (OMIM:267500, 1/1)

Identifier: HP:5210140
Synonyms: Bacterial bloodstream infection
Parent terms: is a Sepsis; is a Unusual bacterial infection
